# TOLRESTAT

Organism: Homo sapiens
Source: DSigDB
Evidence: PubChem bioassay activity

Targets (1):
- DRD3 (dopamine receptor D3)
